Dihydroergotamine mesilate
Homo sapiens, DSigDB

Evidence: approved drug, PubChem bioassay activity

Targets (1):
- HTR1D (5-hydroxytryptamine receptor 1D)
